Organism: Drosophila melanogaster
Source: Gene Ontology annotations
Aspect: biological process
Evidence codes: HMP high-throughput mutant phenotype; IBA biological aspect of ancestor; IC inferred by curator; IDA direct assay; IEA electronic annotation; IGI genetic interaction; IMP mutant phenotype; IPI physical interaction; NAS non-traceable author statement

Genes annotated directly (81):
- Su(z)12 (Su(z)12): involved in, NAS PMID:35193659
- wash (washout): involved in, IMP PMID:25754639
- Panx (Panoramix): involved in, NAS PMID:33574069
- Bin1 (Bicoid interacting protein 1): involved in, IGI with Kr PMID:19049982
- scny (scrawny): involved in, IMP PMID:19039105
- nxf2 (nuclear RNA export factor 2): involved in, NAS PMID:33574069
- ph-p (polyhomeotic proximal): involved in, IGI with esc PMID:11333237; IGI with Pc PMID:11333237; IGI with Scm PMID:11333237; IDA PMID:18981224; 1 more
- His1:CG33846 (histone H1): involved in, IMP PMID:22406835; IMP (part of transposable element silencing) PMID:34620709
- spn-E (spindle E): involved in, IMP PMID:14752161
- Scm (Sex comb on midleg): involved in, IGI with ph-p PMID:11333237; IMP PMID:11333237; IMP PMID:15280237; IMP PMID:21278366
- pho (pleiohomeotic): involved in, NAS PMID:10433918; IDA PMID:16077005; IDA PMID:16618800
- rept (reptin): involved in, IMP PMID:16816423
- caly (calypso): involved in, IMP PMID:20436459; IBA
- corto (corto): involved in, IC PMID:12771214
- His1:CG33852 (histone H1): involved in, IMP PMID:22406835; IMP (part of transposable element silencing) PMID:34620709
- His1:CG33816 (histone H1): involved in, IMP PMID:22406835; IMP (part of transposable element silencing) PMID:34620709
- Parg (Poly(ADP-ribose) glycohydrolase): involved in, IMP PMID:16219773
- ph-d (polyhomeotic distal): involved in, NAS PMID:28778878
- Top2 (Topoisomerase 2): involved in, IDA PMID:16675949
- Su(var)2-HP2 (Su(var)2-HP2): involved in, IMP PMID:12376620; IMP PMID:16980400
- z (zeste): involved in, IDA PMID:14630938
- His1:CG33819 (histone H1): involved in, IMP PMID:22406835; IMP (part of transposable element silencing) PMID:34620709
- Sfmbt (Scm-related gene containing four mbt domains): involved in, IDA PMID:16618800; IGI with Scm PMID:19494831; IEA
- lolal (lola like): involved in, IMP PMID:12556479; IMP PMID:12834867
- His1:CG33822 (histone H1): involved in, IMP PMID:22406835; IMP (part of transposable element silencing) PMID:34620709
- AGO1 (Argonaute-1): involved in, IMP PMID:16530043
- Sce (Sex combs extra): involved in, IDA PMID:12963114; IDA PMID:18981224; NAS PMID:28778878
- His1:CG33849 (histone H1): involved in, IMP PMID:22406835; IMP (part of transposable element silencing) PMID:34620709
- Jarid2 (Jumonji, AT rich interactive domain 2): involved in, NAS PMID:35193659
- Hers (Histone gene-specific Epigenetic Repressor in late S phase): involved in, IMP PMID:22365829; IBA
- esc (extra sexcombs): involved in, IPI with E(z) PMID:11124122; IGI with ph-p PMID:11333237; IMP PMID:11333237; IC PMID:12408863; 2 more
- phol (pleiohomeotic like): involved in, IGI with pho PMID:12466196
- His1:CG33813 (histone H1): involved in, IMP PMID:22406835; IMP (part of transposable element silencing) PMID:34620709
- HP1e: involved in, IMP (occurs in compound eye) PMID:26151671; IBA
- Set8 (SET domain containing 8): involved in, IMP PMID:15681608; IBA
- piwi (P-element induced wimpy testis): involved in, IMP PMID:11864605; IMP PMID:14752161; IMP PMID:16530043; IMP PMID:17875665; 1 more
- psq (pipsqueak): involved in, IMP PMID:12167718
- HDAC3 (Histone deacetylase 3): involved in, IGI with HDAC1 PMID:18454196; IMP PMID:18454196
- His1:CG31617 (histone H1): involved in, IMP PMID:22406835; IMP (part of transposable element silencing) PMID:34620709
- His1:CG33804 (histone H1): involved in, IMP PMID:22406835; IMP (part of transposable element silencing) PMID:34620709
- BubR1 (Bub1-related kinase): involved in, IMP PMID:21060784
- Hmt4-20 (Histone methyltransferase 4-20): involved in, IMP PMID:23720823
- Fmr1 (Fragile X messenger ribonucleoprotein 1): involved in, IMP PMID:16888325
- aub (aubergine): involved in, IMP PMID:14752161; IMP PMID:16530043; IEA
- egg (eggless): involved in, IMP PMID:17500594; IMP PMID:19487560; IMP PMID:33538693
- sov (small ovary): involved in, IMP PMID:35173350
- ctp (cut up): involved in, NAS PMID:33574069
- His1:CG33828 (histone H1): involved in, IMP PMID:22406835; IMP (part of transposable element silencing) PMID:34620709
- His1:CG33864 (histone H1): involved in, IMP PMID:22406835; IMP (part of transposable element silencing) PMID:34620709
- jing (jing): involved in, NAS PMID:35193659
- His1:CG33840 (histone H1): involved in, IMP PMID:22406835; IMP (part of transposable element silencing) PMID:34620709
- Su(z)2 (Suppressor of zeste 2): involved in, IDA PMID:18981224; NAS PMID:28778878
- Dcr-2 (Dicer-2): involved in, IMP PMID:16530043
- SuUR (Suppressor of Under-Replication): involved in, IMP PMID:17640911
- Nxt1 (NTF2-related export protein 1): involved in, NAS PMID:33574069
- CG8677 (uncharacterized protein): involved in, IMP PMID:18454204; IBA
- Su(var)205 (Suppressor of variegation 205): involved in, IMP PMID:11179225; HMP PMID:11901117; IDA PMID:19487560; IMP PMID:19487560; 2 more
- cid (centromere identifier): involved in, IGI with BubR1 PMID:21060784
- LamC (Lamin C): involved in, IDA PMID:20702563; IBA; IEA
- Pc (Polycomb): involved in, IGI with ph-p PMID:11333237; IMP PMID:11333237; IDA PMID:18981224; NAS PMID:28778878
- His1:CG33810 (histone H1): involved in, IMP PMID:22406835; IMP (part of transposable element silencing) PMID:34620709
- gpp (grappa): involved in, IGI with Pc PMID:15371351; IGI with Pcl PMID:15371351; IGI with Sce PMID:15371351; IGI with Scm PMID:15371351; 2 more
- Spps (Sp1-like factor for pairing sensitive-silencing): involved in, IMP PMID:20627963
- E(z) (Enhancer of zeste): involved in, IC PMID:12408863; NAS PMID:35193659; IBA
- His1:CG33831 (histone H1): involved in, IMP PMID:22406835; IMP (part of transposable element silencing) PMID:34620709
- Su(var)3-9 (Suppressor of variegation 3-9): involved in, IDA PMID:11571273; IMP PMID:11867540; HMP PMID:11901117; IMP PMID:15574598; 2 more
- Iswi (Imitation SWI): involved in, IPI with dom, CG8677 PMID:18454204; IBA
- His1:CG33843 (histone H1): involved in, IMP PMID:22406835; IMP (part of transposable element silencing) PMID:34620709
- Lam (Lamin): involved in, IMP PMID:19218438; IDA PMID:20702563; IMP PMID:25754639; IBA; 1 more
- Caf1-55 (Chromatin assembly factor 1, p55 subunit): involved in, IPI with esc PMID:11124122; IPI with E(z) PMID:11124122; IC PMID:12408863; NAS PMID:35193659
- HDAC1 (Histone deacetylase 1): involved in, IMP PMID:11124122; IPI with esc PMID:11124122; IPI with E(z) PMID:11124122; IGI with Pc PMID:11493709; 4 more
- Kr (Kruppel): involved in, IMP PMID:19049982
- Dp1 (Dodeca-satellite-binding protein 1): involved in, IDA PMID:15723802
- Pcl (Polycomblike): involved in, NAS PMID:35193659; IDA PMID:7956837
- Psc (Posterior sex combs): involved in, IDA PMID:18981224; NAS PMID:28778878
- Atf-2 (Activating transcription factor-2): involved in, IMP PMID:21703449
- His1:CG33837 (histone H1): involved in, IMP PMID:22406835; IMP (part of transposable element silencing) PMID:34620709
- Trl (Trithorax-like): involved in, IDA PMID:14630938
- His1:CG33825 (histone H1): involved in, IMP PMID:22406835; IMP (part of transposable element silencing) PMID:34620709
- MRG15 (MORF-related gene 15): involved in, IMP PMID:16816423
- Sirt1 (Sirtuin 1): involved in, IMP PMID:16219773

Genes annotated directly: involved in, IBA (34):
brm, CG8289, Chro, dikar, escl, Etl1, His2A:CG31618, His2A:CG33808, His2A:CG33814, His2A:CG33817, His2A:CG33820, His2A:CG33823, His2A:CG33826, His2A:CG33829, His2A:CG33832, His2A:CG33835, His2A:CG33838, His2A:CG33841, His2A:CG33844, His2A:CG33847, His2A:CG33850, His2A:CG33853, His2A:CG33856, His2A:CG33859, His2A:CG33862,
His2A:CG33865, His2Av, HP1b, HP1c, HP6, Oxp, rhi, tou, yuri

Complexes and other annotated entities (5):
- Panoramix-induced co-transcriptional silencing complex: involved in, NAS PMID:33574069
- Polycomb repressive complex 1, Psc variant: involved in, NAS PMID:28778878
- Polycomb repressive complex 1, Su(Z)2 variant: involved in, NAS PMID:28778878
- Polycomb repressive complex 2, Jarid2-jing variant: involved in, NAS PMID:35193659
- Polycomb repressive complex 2, Pcl variant: involved in, NAS PMID:35193659

Further genes annotated to more specific terms (49):
- CG10038 (uncharacterized protein)
- NSD (Nuclear receptor binding SET domain protein)
- Gas41 (Gas41)
- tefu (telomere fusion)
- wde (windei)
- CoRest (CoRest)
- mael (maelstrom)
- ash1 (absent, small, or homeotic discs 1)
- G9a (G9a)
- Su(var)3-3 (Suppressor of variegation 3-3)
- XNP (XNP)
- AGO2 (Argonaute 2)
- CG5877 (uncharacterized protein)
- e(y)2 (enhancer of yellow 2)
- MEP-1 (MEP-1)
- Top3beta (Topoisomerase 3beta)
- Cp190 (Centrosomal protein 190kD)
- Ulp1 (Ulp1)
- CG6204 (uncharacterized protein)
- MBD-like (Methyl-CpG binding domain protein-like)
- Elba1 (Early boundary activity 1)
- lncRNA:flam (flamenco)
- Ibf1 (Insulator binding factor 1)
- Lhr (Lethal hybrid rescue)
- lwr (lesswright)
- htt (huntingtin)
- Mt2 (Methyltransferase 2)
- Sirt2 (Sirtuin 2)
- su(Hw) (suppressor of Hairy wing)
- Elba3 (Early boundary activity 3)
- Elba2 (Early boundary activity 2)
- Su(var)2-10 (Suppressor of variegation 2-10)
- JIL-1 (JIL-1 kinase)
- Tdrd3 (Tudor domain containing 3)
- Sumo (Small ubiquitin like modifier)
- mute (muscle wasted)
- Hat1 (Histone acetyltransferase 1)
- Set2 (SET domain containing 2)
- Rm62 (Rm62)
- Setx (Senataxin)
- arx (asterix)
- Ibf2 (Insulator binding factor 2)
- Hmr (Hybrid male rescue)
- chm (chameau)
- CG7137 (uncharacterized protein)
- wge (winged eye)
- Mi-2 (Mi-2)
- Pcf11 (Pcf11 cleavage and polyadenylation factor subunit)
- ADD1 (ADD domain-containing protein 1)

GO term: heterochromatin formation
An epigenetic gene silencing mechanism in which chromatin is compacted into heterochromatin, resulting in a chromatin conformation refractory to transcription. This process starts with heterochromatin nucleation, its spreading, and ends with heterochromatin boundary formation.
Identifier: GO:0031507
Synonyms: chromatin silencing; chromatin-mediated silencing; establishment of heterochromatin architecture; heterochromatin assembly
Parent terms: is a cellular component assembly; is a negative regulation of gene expression, epigenetic; is a heterochromatin organization
Child terms with annotated genes: regulatory ncRNA-mediated heterochromatin formation (33); heterochromatin boundary formation (11); facultative heterochromatin formation (8); constitutive heterochromatin formation (43)
